Organism: Rattus norvegicus
Source: Gene Ontology annotations
Aspect: molecular function
Evidence codes: ISO sequence orthology

Genes annotated directly (1):
- Endov (endonuclease V): enables, ISO

Shown not to apply (1):
- Endov : enables, ISO

Further genes annotated to more specific terms (13):
Apex1 Dna2 Dnase1 Dnase1l1 Dnase1l2 Dnase1l3 Exo1 Fan1 Fen1 Gen1 Mgme1 Slc25a16 Slx1b

GO term: DNA endonuclease activity, producing 5'-phosphomonoesters
Catalysis of the hydrolysis of ester linkages within deoxyribonucleic acids by creating internal breaks to yield 5'-phosphomonoesters.
Identifier: GO:0016888
Synonyms: endodeoxyribonuclease activity, producing 5' phosphomonoesters; endodeoxyribonuclease activity, producing 5'-phosphomonoesters
Parent terms: is a DNA endonuclease activity; is a hydrolase activity, acting on ester bonds
Child terms with annotated genes: deoxyribonuclease I activity (4); 5'-flap endonuclease activity (8); class II DNA-(apurinic or apyrimidinic site) endonuclease activity (1)
